Organism: Homo sapiens
Source: Enrichr library ARCHS4 TFs Coexp
Set type: genes whose expression correlates most with the named gene across public RNA-seq samples
Resource: http://amp.pharm.mssm.edu/archs4

Genes (299):
GCNT2, ZNF814, RP11-240B13.2, G3BP1, DPPA2, VRTN, GET1P1, TCEAL8, SKA1, MORF4L1, LRRK1, AKIRIN1, CHEK1, AFG2A, RASL11B, CENPK, VSIG10, MAD2L2, SFRP2, ZNF8, PSMD11, UBE2N, NLGN4X, NASP, APELA,
KRTCAP3, MSH2, ZNF732, RP11-255H23.2, SINHCAF, VENTX, BRIX1, LIN28A, POLR3G, SET, GMNN, PAK1IP1, CD24, CXADR, CRIPTO, MRPL39, LARGE2, ZNF724, NR6A1, MRPS17, PSMA3, GEMIN6, SLC7A3, NPM1, TSSC2,
PHC1, LRRN1, REST, PRDX1, RPS6P20, CFAP95, HSPE1, ANP32E, NLRP7, KNOP1, LRAT, PDHB, EXOSC7, MRPL3, SEPHS1, DPPA4, HAUS1, ZNF729, GINS1, RRAS2, ZYG11A, DCPH1, CCNC, MRS2, CCDC150,
MTPAP, BUB3, DPY30, SNRPN, SALL2, EPHA1, PAICS, LSM12, ZWILCH, ZNF649, ZIC5, RPL39L, SLC16A1, CHST4, NANOGP8, ACAT2, PAWR, USP28, EXOSC8, NANOGP1, PDE4C, DEPDC1B, SYT6, JADE1, SNRPD1,
PSMA4, GJC1, FKBP3, SNRPG, UGT3A2, SCGB3A2, CLN8, SKIL, RP11-265D19.6, WDHD1, ZNF665, ZSCAN10, RP11-566K19.12, MAD2L1, TPTEP1, XRCC5, PODXL, HSPD1, ZNF788P, SNRPA1, NUDT15, ZNF850, ZNF483, AC110926.4, USP44,
CNMD, HHLA1, ELOVL6, ZNF681, FAM221A, DFFA, DHX33, ZNF556, PSIP1, SSB, TET1, NLRP2, GDF3, NOP58, LARP7, ABHD12B, ALDH7A1, NLN, GTF2F2, ZNF486, SUMO1, FOXD3, ANKRD18CP, CTD-2311M21.2, NPFFR1,
ACVR2B, RAN, SSBP1, ACOXL, ARID3B, TRIM71, DNMT3B, RRP15, MTA3, H2AZ1, ZNF716, PUS7, L1TD1, FOXH1, RP11-345J4.5, CRIPTO3, MGST1, ESRP1, CA14, ABRACL, ZBTB3, ZNF766, UGP2, PUM3, VN1R87P,
PSAT1, GRTP1, ZNF714, FZD7, CHEK2, TERF1, CEBPZ, SNRPF, IGF2BP1, RP11-277E18.2, FOXI3, GLB1L3, BEND3, POU5F1, GFPT2, TENT5B, RPP30, NAE1, PRDX3, HLA-DPB2, JARID2, POLR1G, OIP5, PSMB5, CDC123,
LDHB, KHDC1L, DCAF13, GABRB3, BAG4, TGIF1, CECR2, LOC102724560, GULP1, TMEM170A, TIMCC, CNIH4, ADAMTS19, VASH2, RBPMS2, ERVMER34-1, TMX1, TRIM6, NKX1-2, ZNF273, MIS18A, BMPR1A, EEF1E1, TTC39C, ZNF93,
DNAJA2, ZNF738, NAA15, ADSL, PRDM14, SRSF3, WDR12, B3GNT7, GPR176, ZNF826P, SRSF7, HELLS, AK4, FGF4, ORC6, ZNF525, EPHX3, ZNF90, QTRT2, GLDC, BCAT1, ZNF532, IGF2BP3, SUMO2, UTF1,
SLC39A10, ZNF813, HMGB3, DNMT3L, CSE1L, EIF4E, IDH1, KLRG2, MARVELD3, KLHDC7A, SCO1, AUNIP, ILF2, DCP2, MSH6, SALL4, POLR3K, ZIC2, HDAC2, ZNF587B, C13orf42, FAM124A, CCDC138, AASS, APEX1,
ZNF589, TCF7L1, ANOS1, ZNF121, HSP90AB1, PSMA2, MRPL42, PSMB6, ZNF99, CYP2S1, PARPBP, CLDN6, PPAT, SKA3, ZBTB8B, DNMT3A, FLVCR1, ROR1, SLIRP, NOP10, HTR7, SEMA6A, TRIML2, C11orf58

Set: NANOG human tf ARCHS4 coexpression
